Ridged fingernail
Homo sapiens, DisGeNET, all sources

UMLS: C1849392
Class: Finding

Score 0.1 to 0.3 (9):
- DVL1 (dishevelled segment polarity protein 1)
- DVL3 (dishevelled segment polarity protein 3)
- EFNB1 (ephrin B1)
- FZD2 (frizzled class receptor 2)
- MSX1 (msh homeobox 1)
- WNT5A (Wnt family member 5A)
- IKBKG (inhibitor of nuclear factor kappa B kinase regulatory subunit gamma)
- TINF2 (TERF1 interacting nuclear factor 2)
- SLC39A4 (solute carrier family 39 member 4)
